Sickle Cell-SS Disease
Homo sapiens, DisGeNET, all sources

UMLS: C4321477
Class: Disease or Syndrome

Score 0.1 to 0.3 (1):
HBB

Score below 0.1, mostly text-mined (61):
- G6PD (glucose-6-phosphate dehydrogenase)
- HBA1 (hemoglobin subunit alpha 1)
- HBA2 (hemoglobin subunit alpha 2)
- HBG2 (hemoglobin subunit gamma 2)
- EDN1 (endothelin 1)
- ICAM1 (intercellular adhesion molecule 1)
- MTHFR (methylenetetrahydrofolate reductase)
- SELP (selectin P)
- ABO (ABO, alpha 1-3-N-acetylgalactosaminyltransferase and alpha 1-3-galactosyltransferase)
- AVP (arginine vasopressin)
- CD34 (CD34 molecule)
- CD36 (CD36 molecule (CD36 blood group))
- CD37 (CD37 molecule)
- ENTPD1 (ectonucleoside triphosphate diphosphohydrolase 1)
- CYP2D6 (cytochrome P450 family 2 subfamily D member 6 (gene/pseudogene))
- DECR1 (2,4-dienoyl-CoA reductase 1)
- ETS1 (ETS proto-oncogene 1, transcription factor)
- F5 (coagulation factor V)
- FCGR1A (Fc gamma receptor Ia)
- FN1 (fibronectin 1)
- GSR (glutathione-disulfide reductase)
- HBG1 (hemoglobin subunit gamma 1)
- HLA-DRB1 (major histocompatibility complex, class II, DR beta 1)
- HMOX1 (heme oxygenase 1)
- HP (haptoglobin)
- ICAM4 (intercellular adhesion molecule 4 (Landsteiner-Wiener blood group))
- IGHG3 (immunoglobulin heavy constant gamma 3 (G3m marker))
- LGALS3 (galectin 3)
- MFGE8 (milk fat globule EGF and factor V/VIII domain containing)
- MYB (MYB proto-oncogene, transcription factor)
- NFE2L2 (NFE2 like bZIP transcription factor 2)
- NHS (NHS actin remodeling regulator)
- OLR1 (oxidized low density lipoprotein receptor 1)
- SERPINE1 (serpin family E member 1)
- PC (pyruvate carboxylase)
- PGF (placental growth factor)
- PPARG (peroxisome proliferator activated receptor gamma)
- PPP1R1A (protein phosphatase 1 regulatory inhibitor subunit 1A)
- REN (renin)
- SCD (stearoyl-CoA desaturase)
- SCN2A (sodium voltage-gated channel alpha subunit 2)
- STK3 (serine/threonine kinase 3)
- THBS1 (thrombospondin 1)
- TNNI3 (troponin I3, cardiac type)
- CRISP2 (cysteine rich secretory protein 2)
- VCAM1 (vascular cell adhesion molecule 1)
- UBL4A (ubiquitin like 4A)
- PDE5A (phosphodiesterase 5A)
- KL (klotho)
- GAL3ST1 (galactose-3-O-sulfotransferase 1)
- GDF15 (growth differentiation factor 15)
- RAPGEF5 (Rap guanine nucleotide exchange factor 5)
- KDM1A (lysine demethylase 1A)
- UGT1A1 (UDP glucuronosyltransferase family 1 member A1)
- HAMP (hepcidin antimicrobial peptide)
- ANTXR1 (ANTXR cell adhesion molecule 1)
- SPZ1 (spermatogenic leucine zipper 1)
- KRT90P (keratin 90, pseudogene)
- PRSS55 (serine protease 55)
- MIR27A (microRNA 27a)
- PLF (Pulmonary function)
